positive regulation of neuron differentiation (GO:0045666)
Mus musculus, miEAA, GO Annotations indirect mature

microRNAs (206):
mmu-let-7a-5p, mmu-let-7b-5p, mmu-let-7c-5p, mmu-let-7d-5p, mmu-let-7i-5p, mmu-miR-101a-3p, mmu-miR-106a-5p, mmu-miR-106b-5p, mmu-miR-10a-5p, mmu-miR-10b-5p, mmu-miR-1192, mmu-miR-1195, mmu-miR-1198-5p, mmu-miR-1199-5p, mmu-miR-122-5p, mmu-miR-124-3p, mmu-miR-125a-5p, mmu-miR-125b-1-3p, mmu-miR-125b-5p, mmu-miR-126a-5p, mmu-miR-127-3p, mmu-miR-129-5p, mmu-miR-130a-3p, mmu-miR-130b-3p, mmu-miR-133a-3p,
mmu-miR-134-5p, mmu-miR-135a-5p, mmu-miR-136-5p, mmu-miR-138-5p, mmu-miR-139-5p, mmu-miR-140-5p, mmu-miR-141-3p, mmu-miR-142a-3p, mmu-miR-143-5p, mmu-miR-144-3p, mmu-miR-146a-5p, mmu-miR-148a-3p, mmu-miR-149-5p, mmu-miR-152-3p, mmu-miR-155-5p, mmu-miR-15a-5p, mmu-miR-16-5p, mmu-miR-17-5p, mmu-miR-181a-5p, mmu-miR-181b-5p, mmu-miR-1897-5p, mmu-miR-18a-5p, mmu-miR-1903, mmu-miR-190a-5p, mmu-miR-1912-3p,
mmu-miR-1927, mmu-miR-1929-5p, mmu-miR-1930-5p, mmu-miR-1968-5p, mmu-miR-1969, mmu-miR-19a-3p, mmu-miR-19b-3p, mmu-miR-1a-3p, mmu-miR-200a-3p, mmu-miR-200b-3p, mmu-miR-200c-3p, mmu-miR-204-5p, mmu-miR-205-5p, mmu-miR-206-3p, mmu-miR-208a-5p, mmu-miR-20a-5p, mmu-miR-20b-5p, mmu-miR-210-3p, mmu-miR-211-5p, mmu-miR-214-3p, mmu-miR-216a-5p, mmu-miR-217-5p, mmu-miR-21a-5p, mmu-miR-223-3p, mmu-miR-23a-5p,
mmu-miR-24-3p, mmu-miR-26a-5p, mmu-miR-26b-5p, mmu-miR-27a-3p, mmu-miR-27b-3p, mmu-miR-290a-5p, mmu-miR-291b-3p, mmu-miR-292a-5p, mmu-miR-297a-5p, mmu-miR-29a-3p, mmu-miR-29b-3p, mmu-miR-301a-3p, mmu-miR-301b-3p, mmu-miR-3065-5p, mmu-miR-3072-3p, mmu-miR-3074-5p, mmu-miR-3082-5p, mmu-miR-3084-3p, mmu-miR-3089-5p, mmu-miR-3094-5p, mmu-miR-3095-5p, mmu-miR-3097-3p, mmu-miR-3097-5p, mmu-miR-30a-5p, mmu-miR-30b-5p,
mmu-miR-30d-5p, mmu-miR-30e-5p, mmu-miR-31-5p, mmu-miR-3102-5p, mmu-miR-324-3p, mmu-miR-327, mmu-miR-329-3p, mmu-miR-335-3p, mmu-miR-335-5p, mmu-miR-339-5p, mmu-miR-340-5p, mmu-miR-342-3p, mmu-miR-344d-3p, mmu-miR-344e-3p, mmu-miR-344f-3p, mmu-miR-344f-5p, mmu-miR-3470b, mmu-miR-3473a, mmu-miR-34a-5p, mmu-miR-34b-5p, mmu-miR-34c-5p, mmu-miR-362-3p, mmu-miR-362-5p, mmu-miR-363-5p, mmu-miR-365-3p,
mmu-miR-369-3p, mmu-miR-370-3p, mmu-miR-374b-5p, mmu-miR-377-3p, mmu-miR-378b, mmu-miR-381-3p, mmu-miR-383-5p, mmu-miR-410-3p, mmu-miR-410-5p, mmu-miR-421-3p, mmu-miR-425-5p, mmu-miR-429-3p, mmu-miR-452-5p, mmu-miR-455-3p, mmu-miR-466d-5p, mmu-miR-466f, mmu-miR-466f-3p, mmu-miR-466f-5p, mmu-miR-466h-5p, mmu-miR-466i-3p, mmu-miR-466i-5p, mmu-miR-466j, mmu-miR-466k, mmu-miR-466l-5p, mmu-miR-466m-3p,
mmu-miR-466m-5p, mmu-miR-466n-5p, mmu-miR-466o-3p, mmu-miR-466q, mmu-miR-467f, mmu-miR-486a-5p, mmu-miR-494-3p, mmu-miR-495-3p, mmu-miR-499-5p, mmu-miR-500-3p, mmu-miR-501-3p, mmu-miR-501-5p, mmu-miR-5101, mmu-miR-5135, mmu-miR-541-5p, mmu-miR-546, mmu-miR-568, mmu-miR-574-5p, mmu-miR-598-3p, mmu-miR-615-5p, mmu-miR-653-5p, mmu-miR-665-3p, mmu-miR-669a-3-3p, mmu-miR-669a-3p, mmu-miR-669b-5p,
mmu-miR-669c-3p, mmu-miR-669m-5p, mmu-miR-669o-3p, mmu-miR-672-3p, mmu-miR-673-5p, mmu-miR-677-5p, mmu-miR-686, mmu-miR-687, mmu-miR-690, mmu-miR-6901-3p, mmu-miR-692, mmu-miR-694, mmu-miR-6940-3p, mmu-miR-696, mmu-miR-706, mmu-miR-709, mmu-miR-712-5p, mmu-miR-714, mmu-miR-717, mmu-miR-721, mmu-miR-743a-3p, mmu-miR-743b-3p, mmu-miR-758-3p, mmu-miR-759, mmu-miR-7685-5p,
mmu-miR-7b-5p, mmu-miR-804, mmu-miR-876-5p, mmu-miR-9-5p, mmu-miR-93-5p, mmu-miR-98-5p
